NXPE3
Homo sapiens, miEAA, NPInter mature

microRNAs (5):
- hsa-miR-1229-3p
- hsa-miR-1297
- hsa-miR-26a-2-3p
- hsa-miR-26b-3p
- hsa-miR-4465
